# metencephalon

Organism: Homo sapiens
Source: Harmonizome dataset TISSUES Experimental Tissue Protein Expression Evidence Scores
Set type: tissue
Association: protein-tissue associations by integrating evidence from experimental studies
Measurement: association by data aggregation

The anterior segment of the developing vertebrate hindbrain or the corresponding part of the adult brain composed of the cerebellum and pons. (BRENDA Tissue and Enzyme Source Ontology, BTO_0000673)

Genes (563):
S100B, CBLN1, CKMT1B, ATP1B2, RPL41, CKB, SNAP25, PTGIR, TOMM20, ARF3, EEF1A2, MEG3, FABP7, NPM1, HSPA8, PLP1, DLG4, UBB, MBP, CST3, RPL10, GFAP, UBC, STXBP1, ZIC1,
RPL4, STX1B, GBX2, ATP5F1B, EEF2, ALDOC, GDI1, FUS, NUCLEOLIN, ATP1A3, CELF2, HOMER3, AKAP1, MADD, KHNYN, PPP1R9B, SRI, H2AC12, ERG28, NHP2, RTN3, RAMAC, PCDHB6, SON, SLMAP,
PCLO, PTMS, NBEA, GLUD2, PDIA3, MUC2, FGL2, PNISR, SRSF6, CLU, SRSF5, SLC6A1, NDRG3, RAD23A, SEPTIN4, SEPTIN3, TRAP1, GOLGA7, ST13, SPOCK2, ATP6V1F, MLLT11, CRYAB, CFL2, NDRG4,
CHAMP1, ZNF207, CUTA, NDRG2, HPCAL4, TMEM145, PTMAP7, QRICH1, ATP6V0E2, CFL1, INHBB, MDM2, BSG, PPP1R8, NDUFA8, EIF5, ARL17A, PSIP1, SCAF8, COA3, CA8, ALYREF, VAMP2, PLEKHB1, WASF3,
HECTD4, ATN1, INA, C17orf58, MTA1, CA11, TPM4, PER3, PNRC2, GNAO1, GAPDH, EIF4G2, OBSCN-AS1, ZNF518B, PCDH9, RPL34, RPL32, ATF4, GPI, RPL28, TOB1, NUP210L, ALS2, PSMC5, MARCHF6,
LUC7L3, TIAM1, NF1, DYNC1H1, MTSS2, PNMA1, RUNDC3A, CAPNS1, QKI, SLC25A3, RTN4, UNC13A, KCNJ3, ATP1B1, RPL27A, GABRA6, GABRA1, RPL13A, APEX1, KMT2A, KMT2E, HEXIM1, RAB3A, CHGB, CLPTM1,
CACNA1A, PJA2, PAX6, KPNB1, NRN1, HIVEP2, SCAMP5, TSPAN7, HSP90AA1, HSPA9, FOXC1, ZNF609, TMSB4XP4, RPS4X, SLC25A6, KIF5A, KIF5B, KIF5C, USP48, RPS5, LY6E, BHLHE41, NCDN, DDX17, PABPC1L2A,
WBP11, ARL8A, CNTN1, UNC80, TUBA4A, SYT11, ATP6V1G2, RTL8C, PRPF38B, GPM6B, DYNLRB1, MAP6D1, RPS3, RPS2, CADM3, PIP5K1C, ZIC2, APLP2, PRRC2C, PRRC2B, C1GALT1, NTM, SPTAN1, EIF4B, PI4KA,
BLCAP, ALDOA, BTBD3, TPT1, PEA15, SPCS2, RPS9, RPL29, RPL26, RPL21, TRIM37, GTF2I, SLC1A3, CREBBP, GOT2, STMN3, TECR, SUMO3, ZNF195, PDS5B, NFIX, ATP6V1B2, EIF4A2, RAB11B, MRFAP1,
ZBTB18, PARK7, AP2M1, AGT, ARF1, CLIP3, ARGLU1, ARHGAP5, TMSB4XP8, HSP90AB1, PA2G4, RRAGA, RPS18, RPS15, SLC22A17, HBA2, MED13L, ATP9A, CLTC, TMEM59L, AAK1, ATP6AP1, ACOT7, GABRB2, TENT4A,
PCDHB14, RPS11, RPS16, POLR2A, SUMO2, TRIR, BPHL, LENG8, GABARAPL3, GMPS, CLSTN1, CLSTN3, ATP2B2, PABPC1, IDS, MON1A, TMEM178A, RMND5A, AP3B2, PCBP1, PCBP2, HNRNPA2B1, ZIC3, MIR1244-1, CDK9,
PRKCZ, RPL15, RPL13, RPL18, NSF, UBXN7, BTBD8, ADAR, SF3A1, SNCA, PRRT2, SRP9, CPSF6, TRAPPC1, RPS29, TMBIM6, TMSB4X, COX6A1, NREP, MAB21L1, CBX6, SLAIN1, HNRNPU, HNRNPK, FASN,
HNRNPM, HNRNPC, NIPAL3, RPS20, RPS23, RPS26, UBTF, COPS5, MDGA1, ENO2, DNASE1L1, WBP2, SNCB, DDX24, CALB1, RPL37A, NRIP2, LYL1, OGT, CLDND1, SERINC3, CAMTA2, RPL8, HDAC2, STXBP5L,
SYN1, UBE2L3, ZC3H13, ZC3H18, GRINA, PSAP, LRPAP1, PNN, APP, PMS2P5, PAGR1, BRD2, TUBB, PSMD4, SV2B, RPL9, RPL6, RPL5, SCD, RIMS1, ITM2B, VPS52, PCP2, CNKSR2, HSPA1A,
LAPTM4A, FTH1, SYNE1, SV2A, SRRM1, SIRPA, SLC36A1, NLGN2, KCNA1, FTL, BEX3, ABLIM1, FAIM2, TRMT112, RTN1, HPCA, KCTD12, TUBA1A, EEF1A1, CALR, TRIM9, GABBR1, SHANK1, KIDINS220, NR1D1,
CALM2, CAMKK2, LPCAT1, PDK2, ATP5F1C, SNAP91, SLC17A7, RPL12, SYT4, SYP, ENO1, MAP1A, MAP1B, PFN2, DCXR, THRA, CNBP, AGAP4, YWHAH, YWHAE, PLD3, PPIA, SRSF11, DCTN2, HNRNPL,
GOLGB1, MAP2, CAMLG, YY1AP1, MAPT, TSPYL1, KLC2, USP11, TLE5, FAT2, TMEM242, MARCHF10, H1-4, SMARCC2, SLC38A2, VSNL1, UBA52, HNRNPA0, HNRNPA1, TPI1, UBA1, PHF23, AARS1, CCNI, NRG4,
NRGN, EIF4EBP2, PPIP5K1, CLASP2, SPARC, CIRBP, CSNK2B, FXYD1, GPRC5B, RCN2, RHOB, NPR3, PVALB, NEFL, NEUROD1, KIF1B, ST18, HMGB1, KRABD3, RBM8A, ADAM22, NXF1, KCTD2, GATM, SS18L2,
UCHL1, RAB7A, APLP1, HOXD11, KIF1A, SUGP2, WAC, RPL37, ATP1A1, DPYSL2, MLF2, RAC1, TUBG1, NPTX1, MTURN, TTC3, CDK16, RAB3IP, ROGDI, NAPA, SLC35B2, PMS2P1, ATP1A2, MTCL1, GAP43,
RPL31, ANK2, ANK3, EZH1, NDUFB8, ANKRD40, KANSL1, CDK5R1, SH3GL2, POFUT4, TNFSF4, TPPP, PEG3, ATP2A2, RPS3A, BTF3, SRRM2, ME2, ATP5F1D, CPE, MIA3, CMTM2, BARHL2, KARS1, SEC22B,
ATP5IF1, PRNP, CFAP95, PRPF8, CALB2, NAP1L2, NAP1L3, ATP5PD, MRPS22, PKD1, PEG10, H3-3B, H3-3A, ATP6V0A1, ATP5F1A, CITED2, LMNA, MARCKS, RUNX1T1, SPTBN1, APOE, PREPL, CCSAP, CHN2, NAP1L5,
CANX, PTPN2, PURA, TIMM10B, NEFH, FGF17, MRFAP1L1, PKM, H3-4, ATP6V0C, NONO, EIF3C, NCAM1, ARL6IP5, ARL6IP1, MAPK8IP3, PRKAR1A, ZNF532, NAE1, ASH1L, DTX2P1-UPK3BP1-PMS2P11, PTGDS, ANKRD36, AK1, USP22,
ERP29, TIMP4, DDX5, SF1, PAFAH1B1, ACTB, SPARCL1, CHN1, CALM1, BASP1, EML6, CNP, TMSB10
